Phenotype: Rotary nystagmus
Species: Homo sapiens
Database: Human Phenotype Ontology gene annotations
Description: A form of nystagmus in which the eyeball makes rotary motions around the axis.
Identifier: HP:0001583
Synonyms: Rotatory Nystagmus
Parent terms: is a Nystagmus

Genes with this phenotype in their diseases (26):
- ACBD5 (acyl-CoA binding domain containing 5): retinal dystrophy with leukodystrophy (OMIM:618863, 1/1)
- ALX4 (ALX homeobox 4): frontonasal dysplasia with alopecia and genital anomaly (OMIM:613451, 1/2)
- ELOVL1 (ELOVL fatty acid elongase 1): ichthyotic keratoderma, spasticity, hypomyelination, and dysmorphic facial features (OMIM:618527, 1/2)
- ERLIN2 (ER lipid raft associated 2): Autosomal spastic paraplegia type 18 (ORPHA:209951, occasional)
- GFER (growth factor, augmenter of liver regeneration): Congenital cataract-progressive muscular hypotonia-hearing loss-developmental delay syndrome (ORPHA:330054, frequent)
- GJC2 (gap junction protein gamma 2): leukodystrophy, hypomyelinating, 2 (OMIM:608804)
- HPS6 (HPS6 biogenesis of lysosomal organelles complex 2 subunit 3): Hermansky-Pudlak syndrome 6 (OMIM:614075, 1/4)
- ITPR1 (inositol 1,4,5-trisphosphate receptor type 1): spinocerebellar ataxia type 29 (OMIM:117360, 1/1)
- KCNN2 (potassium calcium-activated channel subfamily N member 2): myoclonic dystonia 34 (OMIM:619724, 2/5)
- LYST (lysosomal trafficking regulator): Chédiak-Higashi syndrome (ORPHA:167, frequent)
- MKS1 (MKS transition zone complex subunit 1): Meckel syndrome, type 1 (OMIM:249000, 1/1)
- MPC1 (mitochondrial pyruvate carrier 1): mitochondrial pyruvate carrier deficiency (OMIM:614741, occasional)
- MPDZ (multiple PDZ domain crumbs cell polarity complex component): hydrocephalus, nonsyndromic, autosomal recessive 2 (OMIM:615219, 1/4)
- MTR (5-methyltetrahydrofolate-homocysteine methyltransferase): methylcobalamin deficiency type cblG (OMIM:250940, 2/3)
- NPHP4 (nephrocystin 4): Senior-Loken syndrome 4 (OMIM:606996)
- PEX11B (peroxisomal biogenesis factor 11 beta): peroxisome biogenesis disorder 14B (OMIM:614920, 1/1)
- PLP1 (proteolipid protein 1): Pelizaeus-Merzbacher spectrum disorder (OMIM:312080)
- PNPO (pyridoxamine 5'-phosphate oxidase): pyridoxal phosphate-responsive seizures (OMIM:610090)
- PPP1R21 (protein phosphatase 1 regulatory subunit 21): neurodevelopmental disorder with hypotonia, facial dysmorphism, and brain abnormalities (OMIM:619383, 2/3)
- PPP2R5D (protein phosphatase 2 regulatory subunit B'delta): Houge-Janssens syndrome type 1 (ORPHA:457279, very rare)
- RARS1 (arginyl-tRNA synthetase 1): leukodystrophy, hypomyelinating, 9 (OMIM:616140, 1/4)
- SLC16A2 (solute carrier family 16 member 2): Allan-Herndon-Dudley syndrome (OMIM:300523, occasional)
- SPTBN2 (spectrin beta, non-erythrocytic 2): spinocerebellar ataxia type 5 (OMIM:600224, 1/1)
- TELO2 (telomere maintenance 2): TELO2-related intellectual disability-neurodevelopmental disorder (ORPHA:488642, occasional); TELO2-related intellectual disability-neurodevelopmental disorder (OMIM:616954, 2/6)
- TMEM106B (transmembrane protein 106B): leukodystrophy, hypomyelinating, 16 (OMIM:617964, 1/4)
- TMEM216 (transmembrane protein 216): Joubert syndrome 2 (OMIM:608091, 11/13)

Genes in whose patients this phenotype was looked for and not seen (1):
- IFT140 (intraflagellar transport 140): Cranioectodermal dysplasia 5 (OMIM:621180, 0/1)
